negative regulation of mononuclear cell migration
Gallus gallus, Gene Ontology annotations

Any process that decreases the rate, frequency or extent of mononuclear cell migration. Mononuclear cell migration is the movement of a mononuclear cell within or between different tissues and organs of the body.

Identifier: GO:0071676
Synonyms: down regulation of mononuclear cell migration; down-regulation of mononuclear cell migration; downregulation of mononuclear cell migration
Parent terms: is a negative regulation of leukocyte migration; is a regulation of mononuclear cell migration
Regulates: negatively regulates mononuclear cell migration
Child terms with annotated genes: negative regulation of monocyte chemotaxis (2); negative regulation of macrophage migration (3); negative regulation of lymphocyte migration (2); negative regulation of monocyte extravasation (1)
Aspect: biological process
Evidence codes: IEA electronic annotation

Genes annotated directly (1):
- SLIT2 (slit guidance ligand 2): involved in, IEA

Further genes annotated to more specific terms (8):
STAP1, MIF, RIPOR2, CCN3, LRCH1, C5, DUSP1, PLCB1
